Disease: long QT syndrome 8
Species: Danio rerio
Database: Alliance of Genome Resources disease annotations
Description: A long QT syndrome characterized by a prolonged QT interval and polymorphic ventricular tachycardia (torsades de pointes) that has material basis in heterozygous mutation in the CACNA1C gene on chromosome 12p13.33.
Identifier: DOID:0110649
Synonyms: LQT8
Parent terms: is a autosomal dominant disease; is a long QT syndrome
Evidence codes: IEA electronic annotation

Associated genes (1):
- cacna1c (calcium voltage-gated channel subunit alpha1 C): implicated via orthology, IEA based on CACNA1C (Hsa)
